BJHTERT
Homo sapiens, Harmonizome dataset CCLE Cell Line Gene Expression Profiles

cell line derived from skin (Cancer Cell Line Encyclopedia)

Set type: cell line
Association: gene-cell line associations by differential expression of gene across cell lines
Measurement: gene expression by microarray

High expression (319):
ADAM33, DCLK2, C11orf42, INPP5A, MGC34800, SYPL2, USP53, CTIF, PEAR1, TBX5, ACTG1, ARHGEF17, OXTR, LCNL1, SLC38A11, KIRREL3, TNS2, NEDD1, ZBTB47, KRT34, NXPH3, PSG5, MACIR, TPM2, PDGFRB,
TRHDE, KATNAL1, CASP16P, DRAM1, ACTRT2, ZC3H7B, PURA, TAAR5, CD248, LHX9, ITGB1BP2, P3H3, TMEM204, SULF1, ATAD3C, MYH9, SEL1L2, EVA1B, TTTY15, HTR1A, ASPN, PXDC1, FBLIM1, MYO1C, RASSF1,
HERC4, MYPN, CYP2A7, EMILIN1, SPHKAP, PRDX6, SDF2, PKD2, C12orf75, SEPTIN11, FZD7, OR7C2, MYOCD, LINGO3, WNT5A, CSDC2, MASP1, SOCS5, TSPAN10, C1QA, COL1A2, CNN1, IGHV3-7, MKX, TXNDC15,
FAM47A, EVX1, HOTAIR, CCDC85A, GJD3, OSBPL5, ARPC4, DKKL1, YWHAH, CXCL12, TEAD3, APOA4, KCNK4, FLNC, GRAMD2B, FAM162B, GLT8D2, CSH1, CDRT15L2, WTIP, PTGER1, ESPNL, HOXA11, GRIA3, RGMB,
FHIP2B, EOGT, GREM1, LIMS2, KCNK16, PLIN3, FKBP10, EFCC1, OR8D1, THY1, SLC36A1, MYOZ1, LOC100507534, LASP1, ACTC1, LMOD1, MIDN, MGAT1, CRYBB2, VWA7, CCNP, KCNIP3, ADAM19, CARMN, LAYN,
MXRA8, LAMB2, PRKACA, LOC100505570, MRC2, FAP, MYADM, RNF150, ARMC5, AMFR, FLT1, CELA1, KCTD10, POFUT2, SLC22A8, AQP6, SLC8A1, MYL6, GOLGA3, KCTD17, FHL1, PTGS1, HDAC10, MOGAT2, AVEN,
PEAK1, LZTS1, TBC1D26, MAP3K10, CLUL1, ACVRL1, PDILT, C1GALT1C1, SHROOM3, LRP10, TEX44, ATP8B1, KRTAP1-5, FHIP2A, GPSM1, CTRB2, LLGL1, KRT37, PSG9, RAB3GAP1, NFATC4, TSPO, TLE4, SLC9D1, DIO3OS,
LUM, ODAD2, FGF2, TMX3, UACA, TMEM190, RFLNB, SUN2, KANK2, ACTL7B, FBLN1, HYI, F10, C8orf58, SSPOP, SMG6, OR5L2, SYNPO2, ACTN1, MMP3, IRAG1, RDH10, LOC653160, GALR3, ARHGAP10,
IL13, PRDM8, CIDEA, SRMS, FEZ2, CDKN2A-AS1, CIROZ, FSCN2, FBLN5, RUSC2, VASN, CACNA1C, PSPN, MXRA5, CLEC10A, PRKAG3, LOC100506175, GAS6, HDAC5, H1-1, LINC00029, C16orf95, RAMP3, NLGN1, VKORC1,
SEC31A, PARVA, INSL5, RIPOR2, MAB21L1, PGLYRP1, ATP10D, HCFC2, ZNF469, WFDC1, GAS2L2, SFTPC, RECK, PXDN, GPR101, ADGRA2, ASB5, MT4, TRAPPC5, ZFAND5, RHOC, COL5A2, LOC283335, COL16A1, YIPF2,
MYF6, C9orf163, PLA2G2E, MSRB3, IGHV4-34, PCOLCE, CCDC71L, GABARAPL1, APOA5, TBX3, JPH2, LOC171391, RAB3B, BDNF, OXER1, LY6G6F, SKI, TVP23A, COL20A1, STIMATE, SSTR1, COL12A1, MEGF6, MFSD6L, CD81,
AZGP1P1, AMZ1, CRYBA4, PAPSS2, FARP1, CAVIN1, CSPG4, GNAT1, ASB16, MARVELD1, DLEC1, CKAP4, LINC02716, FCN3, TMEM25, PDCD1LG2, IL11RA, POU5F1P4, CSRP1, MAP2K3, MMP17, HACD1, TWIST2, KRT78, AEBP1,
TMEM263, SNX18, GNA11, SSC5D, CRISPLD2, ATP10A, PNMA3, APOL5, CRIM1, LGI4, HIC1, FGF5, HSPB7, LSMEM2, NEUROG3, CCL21, SYT15, B4GALT2, LOC100506446

Low expression (259):
STAG3, CERS3, B3GALT1, LOC100507250, SLC25A5-AS1, ZKSCAN8, LRRC58, PPARGC1A, DPM1, PRICKLE3, C1orf94, KRTAP4-7, CD160, GAS2, SNORC, PIK3CB, ATE1, ZNF460, GPR88, NKAIN2, SYNPR, GASK1A, WNT11, LOC100507501, OR1D2,
GART, ZNF16, REM2, PAX4, LIPT1, PROCA1, LOC51145, MYRFL, TRIM52, PI15, BRAF, SHISA3, APOBEC4, MYOC, LOC100130705, NSUN5P1, KCNK17, PDE1B, LARP4, ACOD1, FOXR2, FCGR2B, SOST, SULT1A1, SLCO5A1,
SLC35D4, ACVR1C, GKN1, DEPDC4, ZNF385A, CHRNB4, ZNF138, TEX15, SLC5A12, ENTPD5, SKAP1, PRMT3, USP10, GTF2I, MEIG1, IQCH, VPS33A, SHKBP1, LOC100507461, RPS27A, CYSLTR2, MICAL2, ZNF587B, STEEP1, ZC3H8,
FIZ1, ZSCAN20, OSGIN2, SLC3A1, ZNF273, UQCC6, CBFA2T2, LOC100505985, C6orf163, DNAJC28, TAGLN3, HEPACAM2, CD96, ERCC6L2, EIF2AK1, EIF1AD, NOP14-AS1, SIRPB1, ZSCAN32, LOC730236, PLAGL2, SRFBP1, SNX27, REL, VIP,
TXLNG, ALB, EBAG9, EFHC2, TRIM78P, HOXB4, RAG2, EGFL6, CHN2, OR51E1, TCF24, EME1, LRRC52, HEXA-AS1, LOC100506473, GCH1, L2HGDH, ELAVL2, DAPP1, SNHG10, WIPF3, ST6GALNAC3, SP4, LOC100505666, CEP72,
KBTBD2, LINC00052, DGKG, RHPN1-AS1, SLC17A4, LRRTM2, PET117, TRMT2B, MEP1B, ZNF92, PIP, TRAV39, RPS6KA5, OTX1, ZNF473, KRTAP4-6, LRRC8B, OFD1, NUP160, POU4F2, ERI3, MS4A14, PARS2, LOC100287896, MRPS30,
LOC100506354, TMPRSS12, MDGA2, LRP2, STRBP, MRPL30, LEKR1, MBTD1, DNAJC2, HROB, ALDH6A1, PPM1N, LOC339298, CCDC138, FLJ39080, CYP7B1, KLHL32, LRRC72, RPRD2, IKZF5, CCR7, PLEKHH1, GPR82, LONRF3, USP5,
LINC00326, SLC12A1, GFM2, BANF1, WBP11, MBNL3, CCDC181, CFAP418, CYRIA, LINC00612, CNOT1, ART3, TUSC7, DBR1, STAMBP, ASXL2, ARHGEF26, CT83, B4GALT6, TSGA10, GTPBP10, POU2AF1, LINC00520, GNG4, GNRHR,
F11R, ITM2A, CXCL3, LOC283731, ZBTB37, GAR1, LOC100130264, KRABD2, RBM38, SLAMF6, MRS2, VPS52, RPS21, PRSS54, LOC100505932, MTMR7, ZNF652, ZNF552, LOC100506675, LRFN1, CDV3, TADA1, AGBL5, GUSBP11, NXT2,
NOP58, RBM46, CEBPZ, CAMKMT, DBIL5P2, DDX25, TERF2, OR8G1, NMBR, SNRPA, STPG2, C2CD4A, ADGRG4, ZBTB39, GP5, TAF4B, MARCHF1, CNGA3, BCL2L11, DCAF15, ARRB2, TIPARP-AS1, EXOSC10, STRN4, MRPL38,
KLF8, CEP95, SLC25A45, ZNF169, UTS2B, TSPAN7, KRTAP1-3, RAET1E, STK31
